GO term: ammonia-lyase activity
Species: Saccharomyces cerevisiae S288C
Database: Gene Ontology annotations
Description: Catalysis of the release of ammonia by the cleavage of a carbon-nitrogen bond or the reverse reaction with ammonia as a substrate.
Identifier: GO:0016841
Parent terms: is a carbon-nitrogen lyase activity
Child terms with annotated genes: L-serine ammonia-lyase activity (3); threonine deaminase activity (2); D-serine ammonia-lyase activity (2); threo-3-hydroxyaspartate ammonia-lyase activity (1)
Aspect: molecular function
Evidence codes: IEA electronic annotation

Genes annotated directly (1):
- SRY1 (threo-3-hydroxy-L-aspartate ammonia-lyase SRY1): enables, IEA

Further genes annotated to more specific terms (4):
DSD1, SDL1, CHA1, ILV1
